Organism: Homo sapiens
Source: DisGeNET, all sources
Class: Disease or Syndrome

Score 0.1 to 0.3 (7):
- IL6 (interleukin 6)
- JAK3 (Janus kinase 3)
- CIITA (class II major histocompatibility complex transactivator)
- RFX5 (regulatory factor X5)
- RFXAP (regulatory factor X associated protein)
- TNF (tumor necrosis factor)
- RFXANK (regulatory factor X associated ankyrin containing protein)

Score below 0.1, mostly text-mined (139):
IL1B IL10 MBL2 MUC5AC TLR2 CD14 IFNG MPO NT5E TLR4 DHRS2 MBL3P STS CASP3 DEFB4A DUSP1 IL2 CXCL8 IL17A CCL2 VEGFA CXCR4 PYCARD TLR9 MCPH1
COPD MUC5B DEFB4B ABO JAG1 AKT1 AQP8 AQP1 BPI C7 VPS51 CASP1 CASP9 CD44 CEACAM5 CNR1 COL2A1 CRP CRYGC CTNNB1 CX3CR1 DOCK3 ATN1 ELANE FDPS
FES GAST FUT2 GALNS GRN IL5 ITGA5 ITGAL ITGAM ITGB2 KRT5 LIMK1 CD46 MEFV MIF MLH1 MMP2 MMP8 MMP9 MT-CO2 CEACAM6 NOTCH3 OPHN1 PEBP1 SERPINE1
PAK1 PAX9 PIK3CA PIK3CB PIK3CD PIK3CG PIP PKD1 MED1 PPBP PTEN PTGS2 RAC1 RPL38 S100A1 S100A8 S100A9 S100A12 S100B CCL3 CCL5 SLC11A1 TGFB1 TGIF1 THBS1
TLR5 WIPF1 HSPB3 KLF4 KAT5 SMC2 NISCH HEY1 FJX1 DLL1 FLVCR1 TLR7 BPIFA1 PACC1 PPP2R2D POLE4 CFAP97 POLD4 DNAI2 PORCN PAGR1 GALNT14 METTL8 FBXO11 ITFG1
SLC25A21 CRYGEP TIPRL SH3PXD2B MIR146A CAPN14 NRARP MIR146B SFTPA1 CCR2 SFTPA2 TRAP MTCO2P12 H3P5

Disease: Infectious Otitis Media
UMLS: C2827407
